Gene set: PMC4392212-gutjnl-2013-306620-s9.pdf-10-PRKAA1 PRKAA1
Species: Homo sapiens
Database: Enrichr library Rummagene kinases
Study: PMC4392212
Set type: gene sets mined from supplementary tables of open-access papers
Resource: https://rummagene.com/

Genes (41):
RP1, PRSS3P2, PRSS2, PACSIN3, MATN4, INTS4, MED14, ACCS, CARD11, LOXL4, MMRN1, CHST15, INTS8, DNAJC14, ADCK1, SLC5A5, SMARCA1, SMAD3, NLRP14, SF3B2, NBAS, EBF1, PRSS3, MARF1, MED13,
ABCB4, CTNNA1, BOD1L1, FYN, INTS5, FCGR2A, PHACTR3, COL3A1, CD4, CTCFL, CHST12, ATP10D, IL18RAP, CADPS, SORBS1, PRSS1
